negative regulation of systemic arterial blood pressure (GO:0003085)
Homo sapiens, miEAA, GO Annotations mature

microRNAs (1):
- hsa-miR-17-5p
